Organism: Homo sapiens
Source: miEAA, miRTarBase mature

microRNAs (21):
- hsa-miR-4289
- hsa-miR-139-3p
- hsa-miR-873-5p
- hsa-miR-4524a-3p
- hsa-miR-766-5p
- hsa-miR-4802-5p
- hsa-miR-6818-3p
- hsa-miR-4790-3p
- hsa-miR-153-5p
- hsa-miR-216a-5p
- hsa-miR-6894-5p
- hsa-miR-6758-3p
- hsa-miR-129-5p
- hsa-miR-186-3p
- hsa-miR-8055
- hsa-miR-6864-3p
- hsa-miR-3672
- hsa-miR-1250-3p
- hsa-miR-765
- hsa-miR-150-5p
- hsa-miR-7154-3p

microRNA set: SMIM7
